decreased CD4-positive, alpha-beta T cell number
Rattus norvegicus, Rat Genome Database, Mammalian Phenotype annotations

reduced number of the subset of T lymphocytes that carry the CD4 marker, recognize intravesicular peptides bound to MHC class-II molecules, and turn on antibody production

Identifier: MP:0008075
Synonyms: decreased CD4+ T cell number; decreased CD4-positive T cell number; reduced CD4+ T cell number
Parent terms: is a abnormal CD4-positive, alpha-beta T cell number; is a decreased alpha-beta T cell number

Genes whose perturbation gives this phenotype (2):
- Il2rg (interleukin 2 receptor subunit gamma): PMID:29688994
- Rag1 (recombination activating 1): PMID:29688994
